neurohypophysis morphogenesis
Danio rerio, Gene Ontology annotations

The process in which the anatomical structures of the neurohypophysis are generated and organized. The neurohypophysis is the part of the pituitary gland that secretes hormones involved in blood pressure regulation.

Identifier: GO:0048848
Synonyms: neurophysis morphogenesis; posterior pituitary gland morphogenesis; posterior pituitary morphogenesis
Parent terms: is a gland morphogenesis; part of neurohypophysis development; part of hypophysis morphogenesis
Aspect: biological process
Evidence codes: IMP mutant phenotype

Genes annotated directly (1):
- oxtra (oxytocin receptor a): acts upstream of or within, IMP PMID:22014522
